Organism: Rattus norvegicus
Source: Gene Ontology annotations
Aspect: biological process
Evidence codes: ISO sequence orthology

Genes annotated directly (2):
- Apcs (amyloid P component, serum): involved in, ISO
- Ptx3 (pentraxin 3): involved in, ISO

Further genes annotated to more specific terms (26):
- Adam10 (ADAM metallopeptidase domain 10)
- Mir153 (microRNA 153)
- Mir455 (microRNA 455)
- Jak3 (Janus kinase 3)
- Mir101a (microRNA 101a)
- Mir106a (microRNA 106a)
- Cst3 (cystatin C)
- Mir144 (microRNA 144)
- Acot8 (acyl-CoA thioesterase 8)
- Mir31 (microRNA 31)
- Mest (mesoderm specific transcript)
- Mir20a (microRNA 20a)
- Itm2c (integral membrane protein 2C)
- Ago2 (argonaute RISC catalytic component 2)
- Bace2 (beta-secretase 2)
- Mir323 (microRNA 323)
- Mesd (mesoderm development LRP chaperone)
- Slc2a10 (solute carrier family 2 member 10)
- Mir298 (microRNA 298)
- Hbegf (heparin-binding EGF-like growth factor)
- Abca7 (ATP binding cassette subfamily A member 7)
- Gdpd5 (glycerophosphodiester phosphodiesterase domain containing 5)
- Aatf (apoptosis antagonizing transcription factor)
- Itm2b (integral membrane protein 2B)
- Mir17 (microRNA 17)
- Mgat4d (MGAT4 family, member D)

GO term: negative regulation of glycoprotein metabolic process
Any process that stops, prevents or reduces the frequency, rate or extent of glycoprotein metabolic process.
Identifier: GO:1903019
Synonyms: down regulation of glycoprotein metabolic process; down regulation of glycoprotein metabolism; down-regulation of glycoprotein metabolic process; down-regulation of glycoprotein metabolism; downregulation of glycoprotein metabolic process; downregulation of glycoprotein metabolism
Parent terms: is a negative regulation of protein metabolic process; is a regulation of glycoprotein metabolic process
Regulates: negatively regulates glycoprotein metabolic process
Child terms with annotated genes: negative regulation of glycoprotein biosynthetic process (25); negative regulation of elastin catabolic process (1)
